# JAK2 (Janus kinase 2)

Organism: Homo sapiens
Source: KEA3, STRING.bind library
Content: physical partners from STRING

Interacting proteins (200):
A1BG-AS1 ARAF ASB2 BIRC6 BRAF BTRC CASK CBL CBLB CBLC CD4 CD44 CISH CLCF1 CNTF CNTFR CRK CRKL CRLF1 CRLF2 CSF2 CSF2RA CSF2RB CSF3R CSH1
CTF1 CUL1 CXCL12 CXCR4 DAB2IP DLG5 DNAJA3 EBI3 EGFR EPHA4 EPO EPOR ERBB2 ERBB3 ERBB4 FCER1G FN1 FYN GAB2 GAB4 GH1 GH2 GHR GRAP GRAP2
GRAPL GRB2 GRID2IP HBEGF HES1 HRAS HSP90AA1 HSP90AB1 HSPA1A HSPB1 IFNAR1 IFNAR2 IFNG IFNGR1 IFNGR2 IFNLR1 IGDCC3 IL10RA IL10RB IL11 IL11RA IL12A IL12B IL12RB1 IL12RB2
IL13 IL13RA1 IL13RA2 IL20 IL20RA IL20RB IL21 IL21R IL22RA1 IL22RA2 IL23A IL23R IL27 IL27RA IL2RA IL2RB IL2RG IL3 IL31 IL31RA IL3RA IL4 IL4R IL5 IL5RA
IL6 IL6R IL6ST IL7R IL9R INPP5D INPPL1 INSR IRS1 IRS2 JAK1 JAK3 KIT LCK LEP LEPR LIF LIFR LMO4 LNX1 LRIT1 LRIT3 LRPPRC LYN MAGI3
MAP2K1 MAP2K2 MAP2K5 MPL MUC16 NTRK2 NTRK3 OSM OSMR PATJ PDGFRA PDGFRB PDZD2 PIK3CA PIK3CB PIK3CD PIK3R1 PIK3R2 PIK3R3 PLCG1 PLCG2 PRDX5 PRL PRLR PRMT5
PTAFR PTPN1 PTPN11 PTPN2 PTPN6 PTPRQ RACGAP1 RAF1 RBX1 RTRAF SGK3 SH2B1 SH2B2 SH2B3 SHC1 SHC2 SHC3 SHC4 SKP1 SOCS1 SOCS2 SOCS3 SOCS5 SOS1 SPHK2
SPTA1 SRC SST STAT1 STAT2 STAT3 STAT4 STAT5A STAT5B STAT6 STIP1 TRAP1 TYK2 VAV1 VAV2 VAV3 WAS WASL YES1 YWHAB YWHAE YWHAG YWHAH YWHAQ YWHAZ
